# decreased igm level

Organism: Mus musculus (genes given as human orthologs)
Source: Harmonizome dataset MPO Gene-Phenotype Associations
Set type: phenotype
Association: gene-phenotype associations from phenotyping studies of knockout mice
Measurement: association by various assays depending on phenotype

An abnormally decreased level of immunoglobulin IgM in blood. (Human Phenotype Ontology, HP_0002850)

Genes (92):
- GIMAP1-GIMAP5 (GIMAP1-GIMAP5 readthrough)
- JCHAIN (joining chain of multimeric IgA and IgM)
- PRKCB (protein kinase C beta)
- IRF4 (interferon regulatory factor 4)
- RAG2 (recombination activating 2)
- SIGLEC1 (sialic acid binding Ig like lectin 1)
- CD22 (CD22 molecule)
- NFKB1 (nuclear factor kappa B subunit 1)
- REL (REL proto-oncogene, NF-kB subunit)
- IL5RA (interleukin 5 receptor subunit alpha)
- CD19 (CD19 molecule)
- MAP4K3 (mitogen-activated protein kinase kinase kinase kinase 3)
- XRCC6 (X-ray repair cross complementing 6)
- CD4 (CD4 molecule)
- SH3BP2 (SH3 domain binding protein 2)
- DBNL (drebrin like)
- CTSS (cathepsin S)
- POU2F2 (POU class 2 homeobox 2)
- SFN (stratifin)
- PRKDC (protein kinase, DNA-activated, catalytic subunit)
- CD74 (CD74 molecule)
- SASH3 (SAM and SH3 domain containing 3)
- BCL6 (BCL6 transcription repressor)
- ICOSLG (inducible T cell costimulator ligand)
- EBF1 (EBF transcription factor 1)
- CD79A (CD79a molecule)
- TNFSF13B (TNF superfamily member 13b)
- MAP3K14 (mitogen-activated protein kinase kinase kinase 14)
- IL15 (interleukin 15)
- FCMR (Fc mu receptor)
- BCL10 (BCL10 immune signaling adaptor)
- HR (HR lysine demethylase and nuclear receptor corepressor)
- BTK (Bruton tyrosine kinase)
- IGHM (immunoglobulin heavy constant mu)
- PITX3 (paired like homeodomain 3)
- CARD11 (caspase recruitment domain family member 11)
- SH2D1A (SH2 domain containing 1A)
- RFX5 (regulatory factor X5)
- IL17A (interleukin 17A)
- HLA-DQB1 (major histocompatibility complex, class II, DQ beta 1)
- C1QBP (complement C1q binding protein)
- MTOR (mechanistic target of rapamycin kinase)
- HDAC6 (histone deacetylase 6)
- RAG1 (recombination activating 1)
- DAPP1 (dual adaptor of phosphotyrosine and 3-phosphoinositides 1)
- NFKBID (NFKB inhibitor delta)
- IL4 (interleukin 4)
- HOXC4 (homeobox C4)
- STAT6 (signal transducer and activator of transcription 6)
- PTTG1 (PTTG1 regulator of sister chromatid separation, securin)
- TLR7 (toll like receptor 7)
- DOCK8 (dedicator of cytokinesis 8)
- BLM (BLM RecQ like helicase)
- TNFSF13 (TNF superfamily member 13)
- ARHGEF1 (Rho guanine nucleotide exchange factor 1)
- LIG4 (DNA ligase 4)
- PIK3CD (phosphatidylinositol-4,5-bisphosphate 3-kinase catalytic subunit delta)
- CD36 (CD36 molecule (CD36 blood group))
- CD28 (CD28 molecule)
- TRAF5 (TNF receptor associated factor 5)
- CD40 (CD40 molecule)
- MARK2 (microtubule affinity regulating kinase 2)
- IL2RG (interleukin 2 receptor subunit gamma)
- COMMD3-BMI1 (COMMD3-BMI1 readthrough)
- PIK3AP1 (phosphoinositide-3-kinase adaptor protein 1)
- BLNK (B cell linker)
- SKAP2 (src kinase associated phosphoprotein 2)
- MIR155 (microRNA 155)
- CYLD (CYLD lysine 63 deubiquitinase)
- RUVBL2 (RuvB like AAA ATPase 2)
- NFKB2 (nuclear factor kappa B subunit 2)
- PRKD2 (protein kinase D2)
- POLQ (DNA polymerase theta)
- VAV2 (vav guanine nucleotide exchange factor 2)
- IFNG (interferon gamma)
- ATP11C (ATPase phospholipid transporting 11C (ATP11C blood group))
- HRH1 (histamine receptor H1)
- DOK1 (docking protein 1)
- SPPL2A (signal peptide peptidase like 2A)
- BATF (basic leucine zipper ATF-like transcription factor)
- IKZF3 (IKAROS family zinc finger 3)
- FNIP1 (folliculin interacting protein 1)
- SH2D3C (SH2 domain containing 3C)
- CR2 (complement C3d receptor 2)
- PLCG2 (phospholipase C gamma 2)
- CD83 (CD83 molecule)
- MALT1 (MALT1 paracaspase)
- NIPAL3 (NIPA like domain containing 3)
- TNFRSF13C (TNF receptor superfamily member 13C)
- TNFRSF13B (TNF receptor superfamily member 13B)
- ARID3A (AT-rich interaction domain 3A)
- ZEB1 (zinc finger E-box binding homeobox 1)

Link: http://www.informatics.jax.org/searches/Phat.cgi?id=MP:0001806
